Gene set: PML_ENCODE
Species: Homo sapiens
Database: Enrichr library ENCODE and ChEA Consensus TFs from ChIP-X
Set type: target genes near binding peaks of a transcription factor in ChIP experiments

Genes (1596):
USE1, TEN1-CDK3, CRLS1, LDLR, SNORA71E, SEMA4C, BUD31, ZNF747, TIMELESS, THOC6, VEZF1, POLH, BCDIN3D, ZNF34, CDK11A, SLC38A2, DNAAF2, BORCS5, ARF1, KANSL3, PPP1R15A, MED22, MIR659, CDC73, ACBD3,
MRPL15, GLCCI1, COA1, FBXO22, RCE1, MIDN, CSNK1D, KIF20B, PIGY, STYX, TAF7, SAV1, INO80E, TMEM79, EIF4E2, LRRC58, SOS1, LDHA, SNORA13, TAOK2, MAN2C1, MRPS28, EIF4A1, SUB1, GSE1,
ANKZF1, SNORD36B, TMEM50B, VPS72, CRELD1, DECR1, ENKUR, MGC72080, EXOSC6, PPP1CA, SHOC2, BRK1, INAFM1, MRPS18C, NCAPH, SLX4IP, FSCN1, IRF2BP2, RSRP1, GEMIN7, KCTD5, GATC, WTAP, GAPDH, ALKBH5,
RPPH1, PUF60, ZBTB1, NCAPD2, TRIM33, ACBD5, SEC11A, CIAO3, ZNF263, PTPA, SNORD48, SIX5, NMNAT1, TBCC, POLR3D, CSPP1, MICU2, DZIP3, RIC1, ZDHHC17, PABPN1, JPT1, MIR320A, ZNF621, MAPK1IP1L,
PRPF18, PPP4C, STRN, ACADSB, BRAP, KATNA1, DHPS, PLAG1, HNRNPAB, OGA, NDUFS3, INTS13, SCAND1, ESD, CDK13, HIF1A, EIF3A, H1-10, NOL10, HIGD2B, EDRF1, MIR636, INPP5E, EIF5, ZNF446,
ZER1, GNB1L, DDX5, MYO9A, MORC3, INTS14, EIF1AD, SART1, TTI2, RNF34, RPS15A, BBS10, ARIH1, SLIRP, IMP3, MIR191, SLC35A4, SNX14, MKKS, RPP38-DT, DGAT1, RPL14, RXYLT1, ITPR1, SRSF7,
LINC01465, MINPP1, DYNC1H1, HEATR5A, ENO1-AS1, RPS29, AKAP8, ZNF768, KCNQ1OT1, MGAT1, DDIT4, WAC, MAT2A, RPS9, MBNL1, ACOX1, PCNX4, TRAF3IP2-AS1, BZW1, RPP38, POLD1, ZBTB4, TKFC, CCDC137, SETD5,
MIR4519, LOC150776, CBX3, KDM5B, PYGO2, WDR31, PKMYT1, PBLD, PTGES3, SETX, ARRDC3, SDHC, SLC39A13, SNAI1, SELENOW, DNAJB12, BLM, ZNF397, MDC1, DNAJA1, LRR1, NUFIP2, PMF1, MIR3191, CYB5D2,
SMG7-AS1, GLG1, MIR4651, SEC13, ATXN2, LOC100128164, GTF3C2, NDUFC2-KCTD14, ZC3H12A, H4C2, GOLGA2, DNAJB9, H3C12, KLF6, NBN, SNORA17A, DCAF17, SRCAP, BTAF1, COX5A, DVL2, EIF3L, STT3B, P2RX4, NECAP2,
TAF15, HEXA, RPL10, CIP2A, ANKLE2, NUP85, CAD, UBR7, FAM120B, USP42, VPS13B, RBM4B, LOC93622, AIMP2, OFD1, ZNF564, FLJ37035, SAMD1, SNORD2, UBE2S, EPC1, CPSF6, ZC3H15, NCBP2, TMEM39A,
PTMA, DSTYK, CD63, SNHG5, PIGG, SNORD26, LINC00235, GLS, RPL8, INTS12, CHMP2A, CENPK, BTBD10, GTF3C6, ARL6IP1, FOXO3, DYNLRB1, TRAPPC4, PIAS4, CIAO2B, MYO19, CAMTA2, SNORD77, C18orf32, ATR,
DPY19L3, GABPB1-IT1, TAF11, VPS9D1, RPAP2, PMAIP1, LOC728613, ACADVL, SNORD101, RASA1, ABHD11, TSG101, SLC35F5, MEPCE, RBBP6, ENO1, H4C11, SNORD50A, HNRNPF, RIT1, TEN1, MARCKSL1, NDUFA7, FBXW2, PRP4K,
UBE2M, SRSF2, NSUN5, HSPA8, BMS1P4, PMS2, IRF3, SLC15A4, SNHG29, EPB41L4A-AS1, KLHL12, MED13, SRRT, APBB3, UCP2, EEF1A1, NAP1L1, NOLC1, TRIM28, ALDH16A1, INTS5, RPS19, ZBTB35, CUL7, JMJD4,
TXNDC11, SNORD50B, MMS19, PTBP3, IKZF5, H2BC13, ZNF627, MANBAL, RBM28, TPI1, YTHDF2, ZC3H6, SLC33A2, FAM149B1, STMP1, PAN3, RNF168, CALM2, FANCL, ATG9A, COPS6, PRMT7, PLSCR1, BLOC1S5, PRPF3,
PRDX2, SNORA64, RHOF, COQ8A, YWHAZ, SLC16A13, NDUFC2, AAAS, MDH2, PPP6R1, PPIA, FADD, UBE3A, HEXA-AS1, FBXL6, PSMB6, ECHS1, RPL7L1, NFE2L2, ADRM1, LMNB1, ZNF33B, OTULIN, CENPP, SNORA57,
POP7, BRCA2, OAZ1, CD58, KPNA2, BRMS1L, WDR24, KBTBD4, INPP5K, SNORD74, FSAF1, ZNF584, CSTB, DDX54, SERPINH1, SNHG9, STAM2, SLX9, SAP30BP, ATG14, XKR9, ZKSCAN2, CEMP1, HIRIP3, OXA1L,
DRC8, TBC1D7, BBIP1, COX5B, LATS1, TMED1, UGGT1, TMED2, VAMP1, MPDU1, BANF1, PCBD2, MIR3687-1, RPL10A, KLHL27, SND1, DHFR, VCPKMT, COA5, MAPK8IP3, TUBA1B, SPPL2A, PPDPF, LZIC, SNHG7,
VPS37C, HNRNPLL, EDF1, SIKE1, DYNLT2, TXN, HDDC3, EIF4A2, ZBTB37, ZC3H3, MRPL22, DNAJC9-AS1, NUDT15, ENDOG, GGCX, GNPAT, MGAT2, USF2, ACADM, XPO5, LUC7L, ORC5, LMBR1, ZFAND5, ZNF280C,
MCTS2, DDX6, BORCS8, RPL30, KRCC1, PPIF, FAM234A, ZNF252P, GMPS, SNRPB, SUGT1, RGL1, TBK1, UBE2D4, MZT2A, MOB1A, C11orf24, RNF6, TSC22D2, MIR3178, CDK10, TIPARP, RPS25, CNOT11, MYLIP,
RPS3A, MIR4757, C6orf62, UGCG, LENG1, COX20, BACC1, CAPRIN1, H2AX, GTF2I, KANSL2, MLEC, NPM1, SECISBP2, TIPARP-AS1, PMPCA, THAP8, RHBDD1, KNTC1, WBP4, PABPC1, PA2G4, INTS11, C1orf50, CCNC,
USP47, SNORD36C, MXD1, ZFAS1, WDR83OS, UNC45A, CRAT, CFAP410, TFAP4, RNU12, SAMD4B, PTP4A1, P3H1, HTRA2, STX16-NPEPL1, CPSF1, MIR4523, ERI2, PNRC2, TRA2A, C2orf42, URGCP, TATDN1, PYCR2, HARS1,
RNU4ATAC, VPS28, AMZ2, RGL2, BBLN, STIP1, ZFAND3, ZZEF1, SAT1, HNRNPR, ZSCAN25, NXF1, HERC1, MIR4784, LOC81691, NEK4, CYB561A3, SNORD104, FTL, TRMT11, C16orf46, SP3, PYM1, PRKRIP1, TRIAP1,
TMEM68, SNORD27, VDAC1, JUND, AMZ2P1, ZCCHC3, P4HB, CHMP4A, CBLN3, NMD3, THNSL1, MRPS15, RPS8, RPS23, ID2, RABGEF1, HELQ, DDX55, SMG8, SNORD49A, MIR141, RSAD1, SAR1B, TCEA1, ZNF367,
AMD1, MIR3175, RABIF, RARS1, FANCF, RPRD1B, STARD7, TK1, ELK4, RNPS1, CNP, PLAGL2, GUSB, PAK2, BTBD1, PSMC3IP, MAPK6, NDUFB2, KMT5B, SGMS1, MAIP1, SLC7A6OS, ARF6, MIR3656, PSMD12,
NFE2L1, DDB1, FDXR, DNAJC14, SLC30A6, LYRM2, NRBP1, CITED2, RMND1, TRIM25, SNAP47, TARS3, CENPC, TCAIM, SFR1, PTGR2, TMEM138, RBM34, CD2AP, COA6, ANTKMT, ASF1B, ZNF544, DUSP1, SERINC5,
NUP133, MRNIP, RSPH3, SCRIB, MRPL53, RAB11A, AUP1, TSEN2, NOP56, SLC52A2, SAR1A, MKRN2, FIS1, BOD1L1, RBSN, CYSRT1, EMC6, SNORD49B, IPO4, SMG7, CYBA, CFAP298, BLOC1S5-TXNDC5, TRPM7, NDUFA10,
EP400P1, SPOPL, STK26, IDI1, SEC23B, HNRNPDL, SNORA50C, KCTD13, RETREG2, NDUFB10, FEM1B, YKT6, TMEM238, H4C3, ESYT2, DMAC2L, C19orf48P, TGOLN2, TAX1BP3, PPP1R15B, DAZAP2, CD68, SEPHS2, GON7, YEATS4,
SNORD15A, TMEM147, H3C1, UGDH, NOP58, METTL9, ZNF410, HNRNPH3, TOB2, GSK3B, AMDHD2, SNORD68, DLST, MIR425, PAGR1, PEDS1-UBE2V1, TIGD5, SREBF1, CLSPN, H2AC11, POR, RPL13A, OXLD1, H3C2, CPNE1,
SLC25A40, RFX3, MAZ, PIGV, LMNA, NCBP1, SF3A2, NRAS, ZNF251, CCAR1, ATP2A2, ATRIP, TPK1, ITGAV, PEDS1, RNF41, RBMX, DLEU2, SRSF5, H2AC16, MIR4515, SLC12A2, SNORA67, GANAB, RPL12,
YIPF3, ELOB, NDUFB9, DPY30, RUFY1, LSR, SRSF6, LOC100272217, NOL7, ZNF672, ANAPC5, TAF13, HSPA4, DTWD1, TAF12, LOC646862, TXNDC17, ZNF7, ZCCHC9, HNRNPH1, CKLF, SH3BGRL3, GRPEL2, MRPS21, TYW5,
CKLF-CMTM1, ATRAID, YWHAG, TTC32, DCPH1, ANXA7, RAF1, ZNF276, VDAC2, CTCF, FLOT2, H2AC21, SNORD110, BRAT1, MRM2, RFC2, CNST, TDG, H4C4, TMEM41A, MIR3944, GLUL, MIRLET7I, PGBD2, TOB1,
ACTR2, SKIC8, FIRRM, MIR200C, RNASEH1, RPL15, TARS2, DDX21, LUC7L3, UTP3, C5orf24, ANKRD17, ANKS1A, USP3, RRAGA, BTF3, FAM174C, PCNT, DNAJC9, MADD, REXO4, RPLP0, SNX29, CSKMT, MKNK2,
MIR3190, NUDT9, DLG4, MAN1B1, PSMG3, H2BC5, RPL36AL, FAM177A1, OGG1, RPL3, METTL26, ARPC1A, DONSON, TUBA1C, REV3L, SRA1, YTHDF3, SNRPD3, TLCD1, HCG25, CEP95, NUP62, GMEB2, PPP1R8, BIRC6,
C8orf76, GAS5, RSRC2, TTI1, H4C1, ZFP1, METTL2A, SYNCRIP, PPP4R3A, CCNI, DMTF1, STRADA, SNHG32, ATP5F1E, TAF10, PDE8A, FAM133B, RAB2A, RPS4X, ASB6, PUM3, STX16, SLC1A5, MRPL21, TAOK3,
LRRC28, SNORA24, TRAFD1, ZDHHC7, GNAI3, RMI1, SNORD81, EIF4EBP2, UFSP1, SNHG6, SNHG1, SNORD60, ZNFX1, EED, ZNF706, MRPL20, MEMO1, SF3B4, EEF2, COG2, C2CD5, LACTB2, CPTP, IER5, SREK1,
ZBTB2, USP45, BCLAF1, PSMG1, RNU11, H2BC4, H3-3A, CMC1, PGRMC1, SMG9, DRG2, KDM3A, EIF4G2, DDX3X, COX18, STAT1, EIF1, LLPH, RNF115, RAPGEF6, TRIR, MCL1, UEVLD, MCM7, NCAPG2,
TMSB10, SEC22A, COX19, SNRPD1, MESD, XTBD1, LOC100630918, CEP120, MTERF1, TAF8, PRRT2, ARRDC1-AS1, RPL27A, CIRBP-AS1, LOC100507501, ATP1A1, ACTG1, MED23, GOLPH3, ARPC5L, SNRNP200, SNORD12C, SLC25A16, RABGGTB, FAM227B,
PHPT1, TRAPPC14, PPP2CA, H2BC8, SNORD75, IER3, SNORD28, QSOX1, CRBN, PRMT6, RPIA, DPH3, TUBB4B, HAUS2, TINF2, CIAPIN1, IWS1, GUCD1, NDUFAF3, FANCA, LTO1, PRKAG1, NIPA2, FER, PEX2,
CREBZF, MTG2, PCMTD1, RING1, AFMID, EEF1AKMT1, TMEM134, SNHG8, GDI2, SEC31A, SLC35H1, PIGL, RIPK2, DEPDC1B, PDLIM7, UBE2Z, SYAP1, KIAA0319L, H2BC17, TAF9, GATD3, ZNF23, SNORD24, UBE2W, GADD45A,
RPL41, BORCS8-MEF2B, CREB1, PAK1IP1, CZIB, ORAI3, HNRNPA1L2, FASTK, PFN1, PRRG2, SLC9A1, CPT2, EP300, RPL31, TIGD1, TGS1, MIR4754, FAAP100, ZBED11, POLR1D, WSB1, SNRPB2, ISY1-RAB43, KARS1, PLK3,
H3C10, AP5S1, RSL1D1, KHNYN, UBE2G2, EHD1, LOC100131691, HMGB2, RPL24, SEC63, LOC100129917, RPL28, METTL18, ADAT2, HIGD2A, EDC4, CNPPD1, H2AC6, GCC1, EEF1D, ECD, AP3S2, CAP1, NIP7, RPL26,
SNORA3A, RPS5, BDNF-AS, FPGS, TAMM41, PDIK1L, DSCC1, XPO1, VPS26A, ZBTB25, RMDN1, DTYMK, CIRBP, HARS2, JUNB, SNORD55, P4HA1, NDUFA3, FGFR1OP2, DDX59, RPS6KB2, INTS15, USP38, UBTD1, ASNS,
RBM4, H2BC21, ALKBH2, CHRAC1, SFXN5, PPP1R3D, SSR1, JOSD2, FNDC3B, ATP6V1G1, NCBP3, RLF, POLDIP3, DDIT3, SURF6, WASHC4, SNORD35A, PKN2, PMF1-BGLAP, KIAA0753, GART, POU2F3, ISY1, RAN, C5orf34,
MTF2, SRSF4, RSBN1, TRAF2, ATRN, POFUT1, FBXL17, DALRD3, SNORD45C, FAM131A, GABPB2, CHCHD7, TUBGCP6, TMEM198B, CCT6A, PSMD5, ZNF687, UGP2, PABPC1L, TLNRD1, RAD17, SF3B6, DIAPH1, TMEM223, SNORA71D,
ENOPH1, H1-10-AS1, PEX12, VPS33A, SNHG11, PHTF1, MIR4678, HIRA, LSM14A, LOC100289511, H2AC4, PSRC1, MAF1, SLC26A2, ODAD1, FBXO42, PRPF38B, LOC100288842, THEM4, C12orf57, RPN1, POLR2A, ATP6V1C1, ALKBH1, PLEKHM3,
KLHL21, ADPGK, NRF1, SFT2D3, SON, UBAP2, CSE1L, NUP160, FOS, ORC2, YIPF6, SNORA78, CEP250, EZR, BCL2L13, RITA1, NAA35, UNC50, RNF113A, RPL38, SEC62, ZNHIT2, MIR4479, ZNF653, H2AC13,
NOP16, JAGN1, LRSAM1, LINC01547, MIR663A, ARPC5, ZFP36L2, PARP2, FUS, TRAPPC6B, SLC39A6, SLC20A1, NOL11, TOP3B, TFB2M, NAPRT, H2BC12, H4C5, SYCE2, SLC44A1, RPS21, TTPAL, FBL, CDK1, NCK1,
GTF3C3, SCAMP3, TERC, NCDN, MIR3661, PDCD2, WDR6, TMEM230, FASN, TCAF1, L2HGDH, NUCLEOLIN, PRADC1, PPP1R35, HEXIM1, IDE, ATP6V0C, PAN3-AS1, PCYT1A, MIR1539, SNORD29, MRPL58, MIR3648-1, THAP5, SNORA16A,
SGF29, ANKRD13D, GABPB1, UCKL1, ERCC3, ATF5, USP34, CAPN15, KMT2E, MIR4522, CNOT6L, SNORD25, CD2BP2, CALM1, HNRNPA2B1, H1-5, KBTBD2, H2AC17, C1orf35, RPL37, ZNF398, GADD45B, RNASEH2C, ZCWPW1, IL4I1,
METTL8, PDF, CYBC1, ARL15, KEAP1, ZNF786, PIH1D1, SLC25A42, MTHFD2, CES2, SWI5, TRIP6, RFXANK, GCN1, H2AC25, TUT1, NOCT, PHKG2, PHF14, TRIM52, PRMT2, APRT, PRMT2IP, ZNF252P-AS1, LOC100289495,
TUBGCP5, NUDT1, PSMD4, LIN7C, DPH7, NARF, MTERF4, CFL1, PIK3R3, PPWD1, SLC3A2, LOH12CR2, NT5C, TRIP11, USP53, THOC1, MPV17, ATXN2L, FH, ALG13, NTMT1, GFOD2, CMTR2, LNPEP, JUN,
EHMT1, RO60, TIMMDC1, STYXL1, RPL11, SNORD43, NOSIP, SCFD1, BCL2L12, ELP2, LNX2, NEU1, SNORA61, GNG3, DYNC2I2, DDAH2, RPL13, FANCC, RECQL5, SUPT3H, INTS6, WDR62, PSMD8, TTC23, ZNF623,
RTEL1-TNFRSF6B, CCND3, CYC1, ETFA, PIGW, USPL1, NOP2, TIPIN, SCARNA2, HAX1, CSRNP2, POLR1C, MTX2, MED26, GTF3C4, CPEB2, CCT4, XBP1, ZDHHC4, SLC25A3, ZNF282, CDCA4, NUCKS1, TSTD2, CYP20A1,
PRKAB1, ZNF497, CCDC85B, POLR3B, KRABD5, SNORA44, TMEM18, KAT8, POLG2, ASH2L, TMBIM4, SNORA70, ZBTB45, TMA16, TRAPPC2, ARID1A, RPL13AP5, WDR74, TMEM64, GSTCD, SNORD45A, DPY19L4, PTPN11, ULK3, H1-4,
TRAPPC10, RCCD1, TOMM6, LOC100507373, NDUFA1, ATF1, ERCC6L2, RPL36A, ASXL2, MARCHF6, ARL6IP4, SNORA6, AKAP1, PCIF1, SLC25A28, SERP1, POFUT4, ZFP64, SLC39A10, NAGK, GABARAP, PPP1CB, PPP1R12A, OSCAR, MIR3153,
TPD52L2, SNORD12B, KLF10, CLK1, COG8, MTHFS, RTEL1, NCOR1, RTL10, NABP1, IMMT, SKP1, OSBPL8, DBF4, OXNAD1, CLCN3, CHERP, TAOK1, NAT10, RPS7, ZBED8, DNAJB1, MSL2, PLK4, SNORD61,
NGRN, LRRC57, PDAP1, HNRNPK, MIF, NKIRAS1, TSFM, RPS27L, SHARPIN, SMARCD2, TMEM179B, H2BC26, GSPT1, RPLP1, UBB, BRWD1-AS1, B3GALT4, DRG1, SPOUT1, EIF2AK1, CYCS, B3GALNT2, RNF146, KIF11, UFL1,
GLMN, H3P6, RPS3, LEMD3, DIPK2A, RPL37A, RPL35, SNORD76, LOC100507557, MRPL51, FAM53C, HCFC1R1, SNORA10, CTNNB1, INO80C, SLC5A6, MIR1281, EXOSC4, ZFP36, PRDX1, CTDSP1, ENTR1, FUBP3, FLJ42351, UBL5,
RPF2, POLR3C, EEF1G, SNHG12, C11ORF48, RPS16, SFT2D1, PEX3, SLC25A5-AS1, POLM, RPS28, MRPL30, BBS4, WDR4, MRPL40, MIR3912, CCT7, AURKAIP1, ARHGEF1, PLEKHJ1, FKBP2, PDCD6, MIR3188, RPL7A, AP4M1,
ACSL3, BTG1, DDX31, BMS1, EPM2A, RMND5B, AHCTF1, FUCA2, CREM, HMGCL, RANBP2, OSR2, RPSA, IGHMBP2, C6orf52, ULK1, SAP18, MIR1292, SMG5, MLF2, MITD1, ARFGAP2, ACAD10, H2AC20, GTF2A1,
WDR1, UBC, ERCC6L2-AS1, UQCC3, RPL22L1, ADNP, OSER1, RCOR1, UCHL5, SUPT4H1, RPL36A-HNRNPH2, RPS2, OVCA2, SPAG7, CKAP5, EXOSC3, PAPOLA, ABCF3, COQ9, FTH1, GATAD1, ERMARD, CLPTM1, H2BC11, ATP23,
GARS1, TMSB4X, MBTPS1, PGAM5, C21orf58, ZNF721, SLC16A6, MYNN, BRWD1, SPATS2, PRR12, RPS12, GAN, ZNF79, ZC3HAV1, RBM12, NELFB, BAZ1A, MSH3, YWHAE, HNRNPU, MFSD11, NOL8, NSD2, TXLNA,
RBM3, CCAR2, NQO1, MYC, PNMA1, FAF1, SNORD46, CDK11B, CNOT8, PSPH, H4C8, GPAM, NANP, CNNM3, CCNL1, PAQR4, CKS2, LOC100506469, ZNF425, LOC652276, SKA3, AZIN1, EIF2A, ZC3H10, SRSF3,
MRPL57, H1-3, PEBP1, RNF19B, SNAPC5, LINC00273, VEGFA, PIGB, TRIB1, H2AC8, TERF2IP, SERTAD1, COP1, LENG9, TFRC, TMPO, BLCAP, CLNS1A, SLC25A5, SFPQ, MTCH1
